Disease: kyphomelic dysplasia
Species: Homo sapiens
Database: GenCC gene-disease validity submissions
Identifier: MONDO:0008881

Genes (1):
- CCN2 (cellular communication network factor 2): limited (autosomal recessive, Ambry Genetics); supportive (autosomal recessive, Orphanet) PMID:39506047
